renal glomerulus
Danio rerio, Alliance of Genome Resources curated wild-type expression

The multi-tissue structure where the glomerular basement membrane supported by mesonephric podocytes, filters blood from the glomerular capillaries.

Identifier: ZFA:0001288
Synonyms: renal glomeruli
Parent terms: is a multi-tissue structure; part of renal corpuscle
Child terms with annotated genes: mesonephric podocyte (1)
Aspect: zebrafish anatomy

Genes expressed here (8):
- cav1 (caveolin 1): (Adult, RT-PCR) PMID:26264854
- eef1a1l1 (eukaryotic translation elongation factor 1 alpha 1, like 1): (Larval:Days 7-13, RT-PCR) PMID:33186381
- gla (galactosidase, alpha): (Adult, immunohistochemistry) PMID:35242583
- mafba (MAF bZIP transcription factor Ba): (Adult, RNA in situ) PMID:21897357
- nphs1 (NPHS1 adhesion molecule, nephrin): (Adult, RNA in situ) PMID:22885518; (Larval:Days 7-13, immunohistochemistry) PMID:33186381; 1 more
- nphs2 (NPHS2 stomatin family member, podocin): (Larval:Days 7-13, RNA in situ) PMID:17535885
- vegfaa (vascular endothelial growth factor Aa): (Larval:Days 7-13, RNA in situ) PMID:19304954
- wt1a (WT1 transcription factor a): (Larval:Days 7-13, immunohistochemistry) PMID:33186381
